GO term: regulation of glomerulus development
Species: Danio rerio
Database: Gene Ontology annotations
Description: Any process that modulates the rate, frequency or extent of glomerulus development, the progression of the glomerulus over time from its initial formation until its mature state. The glomerulus is a capillary tuft surrounded by Bowman's capsule in nephrons of the vertebrate kidney.
Identifier: GO:0090192
Parent terms: is a regulation of kidney development
Regulates: regulates glomerulus development
Aspect: biological process
Evidence codes: IMP mutant phenotype

Genes annotated directly (1):
- lmx1bb (LIM homeobox transcription factor 1, beta b): acts upstream of or within, IMP PMID:40829147
